Organism: Homo sapiens
Source: Harmonizome dataset Reactome Pathways 2024
Set type: pathway
Association: protein-pathway associations from curated pathways
Measurement: association by literature curation

Genes (48):
GPIHBP1, GPC4, AKR1C1, APOA4, PNLIP, AKR1C4, LRAT, RBP4, SDC1, AKR1C3, RETSAT, SDC2, SDC4, APOC3, GPC6, LRP8, GPC5, LRP12, RBP2, BCO2, TTPA, VKORC1, APOE, AKR1B10, CLPS,
LRP10, UBIAD1, LPL, RDH11, APOC2, TTR, BCO1, RBP1, APOB, APOM, VKORC1L1, HSPG2, LRP1, GPC2, PLB1, GPC3, SDC3, LRP2, GPC1, APOA2, LDLR, APOA1, AGRN

Gene set: Metabolism of fat-soluble vitamins
Link: https://reactome.org/PathwayBrowser/#/R-HSA-6806667
